# meconium

Organism: Homo sapiens
Source: Harmonizome dataset TISSUES Text-mining Tissue Protein Expression Evidence Scores
Set type: tissue
Association: protein-tissue associations from automated text-mining of biomedical literature
Measurement: association by text-mining

A dark greenish mass that accumulates in the bowel during fetal life and is discharged shortly after birth. (BRENDA Tissue and Enzyme Source Ontology, BTO_0000838)

Genes (121):
- CFTR (CF transmembrane conductance regulator)
- CEACAM6 (CEA cell adhesion molecule 6)
- LGALS7 (galectin 7)
- ALB (albumin)
- LCT (lactase)
- SLC26A3 (solute carrier family 26 member 3)
- ALPG (alkaline phosphatase, germ cell)
- ALPL (alkaline phosphatase, biomineralization associated)
- ALPP (alkaline phosphatase, placental)
- SLC6A14 (solute carrier family 6 member 14)
- SLC26A9 (solute carrier family 26 member 9)
- RFXANK (regulatory factor X associated ankyrin containing protein)
- ZFPL1 (zinc finger protein like 1)
- SLC6A11 (solute carrier family 6 member 11)
- TARBP2 (TARBP2 subunit of RISC loading complex)
- PLA2G1B (phospholipase A2 group IB)
- TMEM245 (transmembrane protein 245)
- CEBPD (CCAAT enhancer binding protein delta)
- MLN (motilin)
- PADI3 (peptidyl arginine deiminase 3)
- TREH (trehalase)
- OR10K2 (olfactory receptor family 10 subfamily K member 2)
- ALPI (alkaline phosphatase, intestinal)
- GOT2 (glutamic-oxaloacetic transaminase 2)
- PLEKHG5 (pleckstrin homology and RhoGEF domain containing G5)
- AFP (alpha fetoprotein)
- ENPP7 (ectonucleotide pyrophosphatase/phosphodiesterase 7)
- GLS2 (glutaminase 2)
- IL1B (interleukin 1 beta)
- GRHPR (glyoxylate and hydroxypyruvate reductase)
- MIB2 (MIB E3 ubiquitin protein ligase 2)
- CELA1 (chymotrypsin like elastase 1)
- OR4F29 (olfactory receptor family 4 subfamily F member 29)
- GCOM1 (GCOM1, MYZAP-POLR2M combined locus)
- SLC9A3 (solute carrier family 9 member A3)
- CAMP (cathelicidin antimicrobial peptide)
- GOT1 (glutamic-oxaloacetic transaminase 1)
- CELA3B (chymotrypsin like elastase 3B)
- SFTPC (surfactant protein C)
- S100A12 (S100 calcium binding protein A12)
- ANPEP (alanyl aminopeptidase, membrane)
- DEFA3 (defensin alpha 3)
- DMBT1 (deleted in malignant brain tumors 1)
- PID1 (phosphotyrosine interaction domain containing 1)
- SLC30A2 (solute carrier family 30 member 2)
- CXCL8 (C-X-C motif chemokine ligand 8)
- ASAH2 (N-acylsphingosine amidohydrolase 2)
- CLCA1 (chloride channel accessory 1)
- PRTN3 (proteinase 3)
- KLHL17 (kelch like family member 17)
- PLA2G10 (phospholipase A2 group X)
- HES4 (hes family bHLH transcription factor 4)
- CD79A (CD79a molecule)
- LBR (lamin B receptor)
- TEAD2 (TEA domain transcription factor 2)
- MLX (MAX dimerization protein MLX)
- CSH1 (chorionic somatomammotropin hormone 1)
- HES2 (hes family bHLH transcription factor 2)
- OR10R2 (olfactory receptor family 10 subfamily R member 2)
- CWC15 (CWC15 spliceosome associated protein)
- OR10K1 (olfactory receptor family 10 subfamily K member 1)
- EDN1 (endothelin 1)
- CSH2 (chorionic somatomammotropin hormone 2)
- CRHR2 (corticotropin releasing hormone receptor 2)
- MAD2L2 (mitotic arrest deficient 2 like 2)
- NDUFS2 (NADH:ubiquinone oxidoreductase core subunit S2)
- GUSB (glucuronidase beta)
- TNFRSF4 (TNF receptor superfamily member 4)
- CEACAM1 (CEA cell adhesion molecule 1)
- ZIC2 (Zic family zinc finger 2)
- LGALS1 (galectin 1)
- LSR (lipolysis stimulated lipoprotein receptor)
- PLA2G2A (phospholipase A2 group IIA)
- MRPL58 (mitochondrial ribosomal protein L58)
- EHF (ETS homologous factor)
- LY96 (lymphocyte antigen 96)
- TNF (tumor necrosis factor)
- PMS1 (PMS1 homolog 1, mismatch repair system component)
- TCN1 (transcobalamin 1)
- MAP9 (microtubule associated protein 9)
- ACHE (acetylcholinesterase (Yt blood group))
- GGT1 (gamma-glutamyltransferase 1)
- DYNLRB1 (dynein light chain roadblock-type 1)
- SPSB1 (splA/ryanodine receptor domain and SOCS box containing 1)
- HAND2 (heart and neural crest derivatives expressed 2)
- PRDM2 (PR/SET domain 2)
- METTL13 (methyltransferase 13, eEF1A N-terminus and K55)
- COL4A5 (collagen type IV alpha 5 chain)
- PSG9 (pregnancy specific beta-1-glycoprotein 9)
- ELANE (elastase, neutrophil expressed)
- EDNRB (endothelin receptor type B)
- CRP (C-reactive protein)
- OR10T2 (olfactory receptor family 10 subfamily T member 2)
- SCGB1A1 (secretoglobin family 1A member 1)
- LSS (lanosterol synthase)
- HFE (homeostatic iron regulator)
- EXTL3 (exostosin like glycosyltransferase 3)
- CACNA1G (calcium voltage-gated channel subunit alpha1 G)
- NPEPPS (aminopeptidase puromycin sensitive)
- IL6 (interleukin 6)
- PTPRN2 (protein tyrosine phosphatase receptor type N2)
- WIPF2 (WAS/WASL interacting protein family member 2)
- F3 (coagulation factor III, tissue factor)
- ENPP1 (ectonucleotide pyrophosphatase/phosphodiesterase 1)
- SRRM1 (serine and arginine repetitive matrix 1)
- RER1 (retention in endoplasmic reticulum sorting receptor 1)
- REG3A (regenerating family member 3 alpha)
- SEM1 (SEM1 26S proteasome subunit)
- HEXD (hexosaminidase D)
- NDUFS7 (NADH:ubiquinone oxidoreductase core subunit S7)
- GPT (glutamic--pyruvic transaminase)
- MB (myoglobin)
- TTN (titin)
- ASPN (asporin)
- PRIMA1 (proline rich membrane anchor 1)
- FUT3 (fucosyltransferase 3 (Lewis blood group))
- GK (glycerol kinase)
- GALP (galanin like peptide)
- S100B (S100 calcium binding protein B)
- PHF1 (PHD finger protein 1)
- FTL (ferritin light chain)
